Organism: Homo sapiens
Source: miEAA, miRTarBase mature

microRNAs (138):
hsa-miR-106a-5p, hsa-miR-106b-5p, hsa-miR-1247-3p, hsa-miR-1249-5p, hsa-miR-1271-3p, hsa-miR-1273h-5p, hsa-miR-1287-3p, hsa-miR-1298-5p, hsa-miR-1321, hsa-miR-149-3p, hsa-miR-150-5p, hsa-miR-16-1-3p, hsa-miR-17-5p, hsa-miR-1827, hsa-miR-186-3p, hsa-miR-1910-3p, hsa-miR-197-3p, hsa-miR-1976, hsa-miR-20a-5p, hsa-miR-20b-5p, hsa-miR-212-5p, hsa-miR-221-5p, hsa-miR-24-3p, hsa-miR-2467-3p, hsa-miR-302a-3p,
hsa-miR-302a-5p, hsa-miR-302b-3p, hsa-miR-302c-3p, hsa-miR-302d-3p, hsa-miR-302e, hsa-miR-30b-3p, hsa-miR-30c-1-3p, hsa-miR-30c-2-3p, hsa-miR-3122, hsa-miR-3150b-3p, hsa-miR-3159, hsa-miR-3187-3p, hsa-miR-3190-5p, hsa-miR-320e, hsa-miR-3612, hsa-miR-3622b-5p, hsa-miR-3663-5p, hsa-miR-3675-3p, hsa-miR-3689a-3p, hsa-miR-3689b-3p, hsa-miR-3689c, hsa-miR-372-3p, hsa-miR-373-3p, hsa-miR-377-5p, hsa-miR-3913-5p,
hsa-miR-3922-5p, hsa-miR-3926, hsa-miR-4252, hsa-miR-4253, hsa-miR-4257, hsa-miR-4279, hsa-miR-4435, hsa-miR-4438, hsa-miR-450a-1-3p, hsa-miR-4510, hsa-miR-4537, hsa-miR-4662a-5p, hsa-miR-4684-5p, hsa-miR-4701-5p, hsa-miR-4710, hsa-miR-4716-5p, hsa-miR-4722-3p, hsa-miR-4728-5p, hsa-miR-4739, hsa-miR-4743-5p, hsa-miR-4755-3p, hsa-miR-4756-5p, hsa-miR-4757-5p, hsa-miR-4781-3p, hsa-miR-4784,
hsa-miR-4793-5p, hsa-miR-483-5p, hsa-miR-519a-3p, hsa-miR-519b-3p, hsa-miR-519c-3p, hsa-miR-519d-3p, hsa-miR-520a-3p, hsa-miR-520b-3p, hsa-miR-520c-3p, hsa-miR-520d-3p, hsa-miR-520e-3p, hsa-miR-520g-3p, hsa-miR-520h, hsa-miR-526b-3p, hsa-miR-548at-5p, hsa-miR-548s, hsa-miR-550a-3-5p, hsa-miR-550a-5p, hsa-miR-550b-2-5p, hsa-miR-588, hsa-miR-6086, hsa-miR-6127, hsa-miR-6129, hsa-miR-6130, hsa-miR-6131,
hsa-miR-6133, hsa-miR-619-5p, hsa-miR-630, hsa-miR-650, hsa-miR-6502-3p, hsa-miR-6504-3p, hsa-miR-6511a-5p, hsa-miR-6513-5p, hsa-miR-6727-3p, hsa-miR-6731-5p, hsa-miR-6744-3p, hsa-miR-6747-3p, hsa-miR-6758-5p, hsa-miR-6760-5p, hsa-miR-6778-3p, hsa-miR-6779-5p, hsa-miR-6780a-5p, hsa-miR-6785-5p, hsa-miR-6788-5p, hsa-miR-6797-5p, hsa-miR-6799-5p, hsa-miR-6807-5p, hsa-miR-6813-3p, hsa-miR-6832-5p, hsa-miR-6856-5p,
hsa-miR-6862-5p, hsa-miR-6873-5p, hsa-miR-6878-3p, hsa-miR-6883-5p, hsa-miR-6889-3p, hsa-miR-7106-5p, hsa-miR-7151-3p, hsa-miR-765, hsa-miR-7855-5p, hsa-miR-8073, hsa-miR-8085, hsa-miR-887-5p, hsa-miR-93-5p

microRNA set: ZNF70
